urate transport
Macaca mulatta, Gene Ontology annotations

The directed movement of urate into, out of or within a cell, or between cells, by means of some agent such as a transporter or pore.

Identifier: GO:0015747
Synonyms: urate transmembrane transport; uric acid transport
Parent terms: is a nitrogen compound transport
Aspect: biological process
Evidence codes: IBA biological aspect of ancestor; IEA electronic annotation

Genes annotated directly (3):
- SLC17A1 (solute carrier family 17 member 1): involved in, IBA; IEA
- SLC17A3 (solute carrier family 17 member 3): involved in, IBA; IEA
- SLC52A1 (solute carrier family 52 member 1): involved in, IEA; IBA

Genes annotated directly: involved in, IEA (6):
- ABCC4 (ATP binding cassette subfamily C member 4)
- ABCG2 (ATP binding cassette subfamily G member 2)
- SLC22A12 (solute carrier family 22 member 12)
- SLC22A13 (solute carrier family 22 member 13)
- SLC29A2 (solute carrier family 29 member 2)
- SLC2A9 (solute carrier family 2 member 9)
